Organism: Homo sapiens
Source: Harmonizome dataset DISEASES Text-mining Gene-Disease Association Evidence Scores
Set type: disease
Association: gene-disease associations from automated text-mining of biomedical literature
Measurement: association by text-mining

Genes (350):
TTN, MUSK, CD5, DPYSL5, AKT1, RYR1, CD4, TSR1, KCNA4, THY1, IL2, AKT2, AIRE, STK16, AMPH, NOB1, SMUG1, NMT1, LRP4, DPYSL4, NMS, PIK3CA, TRAC, MTOR, OMG,
EGFR, B3GAT1, POMC, LDHB, PTPRCAP, KRT5, NKX2-1, ACHE, TP53, HLA-B, PIGB, LGI1, LCK, NR3C1, MNT, GAD2, MMP11, PNMA2, ZBTB7B, BCHE, CD34, PTPRC, PDCD7, DOK7, SYP,
PTEN, CD99, CD7, PAX8, MTCH1, IL1A, SMAD1, DHDH, MMP10, CD58, MEN1, ARHGAP44, HLA-E, DSG3, FOXO1, FOXN1, SST, ENO2, BRAF, DNTT, CTLA4, KIT, MAPK3, DAP3, CD79A,
TG, ZNF185, CALCA, TRPC3, HRAS, PPP1R7, CHGA, CNTNAP2, TMSB4X, EIF4EBP1, RAD17, IL5, CHRNA1, CD28, NDUFA5, HLA-DQA1, TAP1, INS, CD19, EEF1A2, TRIB3, CAMP, NPB, CAPN7, CD48,
PRSS16, CD69, IRS2, SNED1, HAVCR2, FNTA, CALB2, INSR, RGS3, ALPG, PTPN22, PPARGC1A, VNN2, SC5D, CEMP1, PPL, LMF1, SRRM1, ALPP, ALPL, TMX1, SYT1, EVPL, CD40, MUC15,
SLC2A1, GMFB, LPXN, EFEMP1, NRAS, MS4A3, PHYH, SOX1, IL1B, IFNA1, CYS1, RAPSN, KCNA6, KRT7, MSC, AVP, TBC1D1, PLEK, PTPRA, PPP1R3A, CST7, CIC, AKAP4, CXCR5, EFNA2,
KRAS, IRS1, TBC1D4, MDM4, ERBB2, CD8A, CHRNG, HLA-A, SLC38A4, JUN, GABPB1, SLC4A3, PRKAA2, IL4, KIFBP, DSG1, MB, CD38, SGK3, EEF1A1P6, GNA15, HSP90B1, PTCRA, MYL2, AGPAT2,
SRC, SYT2, NKX6-1, DNER, RND1, FOXP3, KRT20, DTX1, GNA11, MTA2, DYNLT1, BSCL2, BRD4, DPYD, CD70, ATL2, STIM1, PRKACA, AQP4, CSF2, BCL2, GIN1, HAS2, UMPS, AKT3,
MAP3K8, TFRC, GAPDH, KLRA1P, CRKL, SLC9A2, PHLPP2, CD247, DEPTOR, SALL4, RPS6KB1, CACNA1S, GZMK, CRMP1, PPARG, ETS1, STPG1, ERBB3, GNAT3, CD86, NOTCH1, SLC2A4, FYN, PTPN12, SPATA21,
ITCH, RAD51B, OAT, PTPRD, HDLBP, TNFSF4, MIR185, PIK3CG, TGFB1, SLC9A5, B2M, EP400, PLVAP, CHRNA4, TCHH, PIK3C2A, IL7R, NHERF2, PTHLH, CIITA, TNFAIP6, EEF1A1, CHD4, PIK3R2, SRPRA,
SEMA7A, CD44, PIGA, TXN, SLC9A9, TAB1, FOSL1, PDGFRA, PTGES2, BIN3, PTH, TNF, LY75, CD1A, SGK1, KRT84, CITED2, PIR, PCK2, RET, GIPC1, EPOR, CHRND, LMO1, PPP1R9B,
PCNA, GCM2, TLR4, FOS, FBXO32, CORT, HLA-DQB1, INHBA, HLA-DQA2, GPR17, RRAS, OPCML, CD6, MAML2, TXNL1, PTGER4, CTNND1, SULT1E1, ITGA4, ACOT13, IVL, KRT14, HSD17B1P1, STS, NAPSA,
CDX2, PDPN, KITLG, S100A9, TIMP2, FSCN3, FSCN2, VCAM1, ESR1, FSCN1, CDKN1B, NGFR, MPG, KRT13, MMP7, KRT19, CD72, NUTM1, MSLN, SLC7A5, IGF1R, PGR, EREG, AK6, NGF,
IGLV2-8, HDAC4, ACKR5, CD74, MUC2, BIRC5, INHA, FUT4, ESR2, ASXL1, CD68, DAPK1, CD55, ZBTB7A, IL2RA, KCNA2, CREB1, SPRY2, KARS1, DSP, CELSR3, LAMP2, SPN, PPARD, TICAM2

Gene set: thymus cancer
An immune system cancer located_in the thymus. (Human Disease Ontology, DOID_3277)
